Organism: Homo sapiens
Source: GTRD 20.06
Method: at least one ChIP-seq meta-cluster of the factor in the promoter, -1000 to +100 bp from the transcription start site

Bound genes (59):
AC025048.1, AC122694.1, ADGRB3, AP3B2, BARHL1, CA11, CDCA4, CDKN2D, CELF6, CYB5R4, DCAF16, DUT, DUT-AS1, ENSG00000230021, ENSG00000250666, ENSG00000273025, FAM111A, FOXM1, GIT1, GLRA1, HMGB2, HMGN2, HTR5A, KCNIP1-AS1, LARS1,
LINC02142, MAPK11, MAPK8IP2, MFSD11, MIR1224, MIR7-3, MIR7-3HG, MT-CYB, MT-ND6, MT-TE, MT-TT, MTCO3P12, MXD3, NBPF1, NCAPG, NEUROD4, NKAIN1, OGDHL, PPM1N, RHNO1, RNA5SP60, SCRT1, SLC8A2, SNAP25-AS1, SRRM3,
SRSF2, SVOP, SYT5, TULP3, UBE2V1P4, VGF, VWA5B2, WASF2, YIF1A

Factor: ASXL2 (ASXL transcriptional regulator 2)
